Organism: Sus scrofa
Source: Gene Ontology annotations
Aspect: cellular component
Evidence codes: IEA electronic annotation

Genes annotated directly (1):
- LAMA5 (laminin subunit alpha 5): is active in, IEA

GO term: extracellular matrix of synaptic cleft
The portion of the extracellular matrix that lies within the synaptic cleft.
Identifier: GO:0098965
Synonyms: ECM of synaptic cleft; synaptic cleft ECM
Parent terms: is a specialized extracellular matrix; part of synapse-associated extracellular matrix
